# PMC9724253-12920 2022 1407 MOESM1 ESM.pdf-174-PRKDC PRKDC

Organism: Homo sapiens
Source: Enrichr library Rummagene kinases
Set type: gene sets mined from supplementary tables of open-access papers
Resource: https://rummagene.com/

Genes (42):
PRB1 PRB2 PRB3 PRB4 PRH1 PRH2 PRKG1 PRKRA PRKRIP1 PROCA1 PROM1 PRP4K PRR11 PRR18 PRR3 PRR5L PRRC1 PRRC2A PRRT2 PRRX2 PRSS37 PRSS54 PRTG PRUNE1 PSAP
PSD2 PSEN1 PSENEN PSIP1 PSMA4 PSMC3IP PSMD2 PSMD6 PSMD8 PSME3 PTCH1 PTCHD1 PTER PTGR2 PTH2R PTK2 PTK2B

Study: PMC9724253
